Organism: Bos taurus
Source: Gene Ontology annotations
Aspect: biological process
Evidence codes: IBA biological aspect of ancestor; ISS sequence or structural similarity

Genes annotated directly (4):
- OTOF (otoferlin): involved in, IBA
- SYNJ1 (synaptojanin 1): involved in, ISS
- GIT1 (GIT ArfGAP 1): involved in, IBA
- DNAJC6 (DnaJ heat shock protein family (Hsp40) member C6): involved in, ISS

Further genes annotated to more specific terms (23):
- AP2A2 (adaptor related protein complex 2 subunit alpha 2)
- AP2B1 (adaptor related protein complex 2 subunit beta 1)
- AP3B2 (adaptor related protein complex 3 subunit beta 2)
- AP3D1 (adaptor related protein complex 3 subunit delta 1)
- AP3M2 (adaptor related protein complex 3 subunit mu 2)
- BLOC1S6 (biogenesis of lysosomal organelles complex 1 subunit 6)
- DNM1 (dynamin 1)
- DNM2 (dynamin 2)
- FCHO2 (FCH and mu domain containing endocytic adaptor 2)
- HSPA8 (heat shock protein family A (Hsp70) member 8)
- ITSN1 (intersectin 1)
- MX1 (MX dynamin like GTPase 1)
- MX2 (MX dynamin like GTPase 2)
- NLGN3 (neuroligin 3)
- OPHN1 (oligophrenin 1)
- PACSIN1 (protein kinase C and casein kinase substrate in neurons 1)
- SCRIB (scribble planar cell polarity protein)
- SNCA (synuclein alpha)
- SNCB (synuclein beta)
- SNCG (synuclein gamma)
- STON1 (stonin 1)
- SYNJ2 (synaptojanin 2)
- VAMP2 (vesicle associated membrane protein 2)

GO term: synaptic vesicle recycling
The trafficking of synaptic vesicles from the pre-synaptic membrane so the vesicle can dock and prime for another round of exocytosis and neurotransmitter release. Recycling occurs after synaptic vesicle exocytosis, and is necessary to replenish presynaptic vesicle pools, sustain transmitter release and preserve the structural integrity of the presynaptic membrane. Recycling can occur following transient fusion with the presynaptic membrane (kiss and run), or via endocytosis of presynaptic membrane.
Identifier: GO:0036465
Parent terms: is a transport; is a establishment of localization in cell; part of synaptic vesicle cycle
Child terms with annotated genes: synaptic vesicle recycling via endosome (2); synaptic vesicle endocytosis (23)
